# receptor-mediated endocytosis

Organism: Arabidopsis thaliana
Source: Gene Ontology annotations
Aspect: biological process
Evidence codes: IBA biological aspect of ancestor; IDA direct assay

An endocytosis process in which cell surface receptors ensure specificity of transport. A specific receptor on the cell surface binds tightly to the extracellular macromolecule (the ligand) that it recognizes; the plasma-membrane region containing the receptor-ligand complex then undergoes endocytosis, forming a transport vesicle containing the receptor-ligand complex and excluding most other plasma-membrane proteins. Receptor-mediated endocytosis generally occurs via clathrin-coated pits and vesicles.

Genes annotated directly (4):
- FLS2: acts upstream of or within, IDA PMID:23085733
- AT3G11130 (Clathrin, heavy chain): involved in, IBA
- AT3G08530 (Clathrin, heavy chain): involved in, IBA
- GRV2 (DNAJ heat shock N-terminal domain-containing protein): involved in, IBA

Further genes annotated to more specific terms (39):
ADL6, alpha-ADR, AT1G03050, AT1G05020, AT1G14686, AT1G14910, AT1G21660, AT1G25240, AT1G30280, AT1G33340, AT1G47830, AT1G68110, AT2G01600, AT2G01920, AT2G20760, AT2G25430, AT3G51890, AT4G02650, AT4G12770, AT4G12780, AT4G25940, AT4G32285, AT4G34660, AT4G36520, AT4G40080,
AT5G10410, AT5G22780, AT5G24710, AT5G35200, AT5G57200, AT5G57460, AT5G65370, AUL1, CLC2, DL1, DL1B, DL3, JAC1, PIP5K6

Identifier: GO:0006898
Synonyms: receptor mediated endocytosis
Parent terms: is a endocytosis; is a vesicle-mediated transport
Child terms with annotated genes: clathrin-dependent endocytosis (40)
